Kinase: PXK (PX domain containing serine/threonine kinase like)
Species: Homo sapiens
Database: KEA3, Cheng.PPI library
Content: binding partners compiled by Cheng and colleagues

Interacting proteins (5):
ACTBL2 EEA1 LAMP2 PIK3R1 TFRC
